Organism: Candida albicans SC5314
Source: Gene Ontology annotations
Aspect: biological process
Evidence codes: IBA biological aspect of ancestor

Genes annotated directly (2):
- CAALFM_C400770CA (uncharacterized protein): involved in, IBA
- RPG1A: involved in, IBA

GO term: translation reinitiation
A gene-specific translational control mechanism where the small ribosomal subunit remains attached to the mRNA following termination of translation, then resumes scanning on the same mRNA molecule and initiates again at a downstream start site. Reinitiation depends on de novo recruitment of the ternary complex that is required to recognize the next AUG codon.
Identifier: GO:0002188
Parent terms: is a cytoplasmic translational initiation
